MORC4 (Homo sapiens): relations recorded in MSigDB transcription factor motif sets

MORC4 has its expression controlled by FOXO4; GATA1; LEF1; MECOM; MEF2A; MSX1; MYOD1; SOX5.